GLIS2 (GLIS family zinc finger 2)
Homo sapiens, ChEA3 tissue library, liver

Content: genes co-expressed with the factor in samples of this tissue

Co-expressed genes (300):
BCL9L, KLC2, DMPK, DLG5, AGRN, CDH24, SLC41A1, PLXNA1, JAG2, CLSTN1, NCDN, ANKRD2, YKT6, CHST3, DUSP7, GOLGA2, PPP1R9B, ZBTB45P2, FBXL19, ITGA3, CSF1, PLEC, SLC4A2, MAP7D1, CUEDC1,
CYSRT1, PCDHB6, AGAP1, CEP170B, WNT9A, RAB11FIP5, FSCN2, USP54, GPC1, DCTN1, DNAJC5, RGP1, WFS1, PIP5K1C, NECTIN1, FOXC1, NUMBL, NHSL3, TAF6, ELFN2, FSTL3, MGAT5, ZNF598, ZSWIM4, NIBAN2,
ADAM11, PDXK, DNASE1L2, LIMK1, KATNIP, ARHGEF4, CTC-281F24.5, QSOX1, INF2, UBE2H, DGCR2, TMEM184B, SH3GL1, PCDHB10, SLC45A4, ANXA11, PLCB3, MARK2, SMURF1, UPF1, SCNN1A, MYADML2, ZBTB45P1, CTTNBP2NL, TPRN,
ATP13A2, INPPL1, SPRR2A, ZNF629, MLLT1, NXPH4, NRARP, REPIN1, CHPF2, SEC24C, CTD-2105E13.6, G6PD, SAMD4B, OGDH, RP11-465B22.3, RIPOR1, KLK14, GPR107, GOLGA2P7, ITPR3, EEIG1, DAB2IP, GRIN2C, ATP2C2, LFNG,
RAI1, FADS3, ITGA6, DMWD, SMARCD3, NACC1, FTH1, IQCE, ZSWIM8, PCNX3, ARHGAP39, GTF2IRD1, MNT, TSC22D4, PCDHB8, MUC20, AGAP3, SAPCD2, HNRNPUL1, GOLGA2P10, PRSS22, AL589743.1, PPL, CTD-2228K2.1, INTS1,
BMP8A, TAOK2, TTC7A, KIAA0930, TMEM132A, KRTAP1-5, RHBDF1, BMF, PLEKHM1, ZP3, MAFG, ST14, HECW1, MT4, CBX6, TPCN1, ESYT3, ZSWIM9, CCDC78, LRRC15, CTDNEP1, SBF1, KLK5, SCN5A, ITPRIPL2,
IL12A, RNF39, LZTS2, PCDHB17P, LMTK2, ADAM21P1, ZBED10P, MYO1C, SPNS2, SIM2, ZNF282, PPP1R37, ABCC1, IGFL1, SFN, CACNB3, CELA3A, TFE3, AMOTL2, CSNK1E, LAMB3, SCGB1D1, SPRR1A, RHOBTB2, MUCL3,
C6orf15, ZNF213, HDAC7, ANKS6, TMPRSS13, SF3B2, NUMA1, UNC119B, KRTAP9-8, MEGF8, KLK12, SIX5, SLC12A7, IER5L, RPS6KA4, PABPC4, SEMA3E, IQSEC2, CSPG4P10, LARGE2, ZP1, PLAU, TBC1D10B, DDR1, SFTPA2,
TNNT2, SLC41A3, PLEKHM2, CIZ1, KRTAP9-3, TOR4A, ADAMTS7P1, KRTAP4-3, RAB35, KPNA6, CABP7, UNC45A, PRR25, SLC9A1, NGB, WIZ, NPTXR, SLC28A3, SPRR4, UNC5B, EVI5L, MAP3K10, IL2RA, APC2, MPP3,
SELENON, TNS3, PADI6, FBXW8, DUSP4, ANKRD52, SECTM1, DLGAP4, PKD1, PPARD, EXTL1, ADAM15, CHPF, CDR2L, PPP1R13L, ARF3, ABL1, LMNA, TFAMP1, SLURP1, HMGXB3, CASTOR2, TSSK5P, SORT1, HNRNPUL2-BSCL2,
KCTD11, RASD2, DMBX1, B3GNT3, S100A2, GSK3A, JUP, SND1, ARHGEF18, TCF3, HSD17B1P1, BRINP3, MELTF, SUSD6, MUC20P1, SETD1A, SZRD1, HOMER3, SSPOP, PRMT2IP, HSPB8, CA15P1, CHST1, LRP10, HOXA3,
CAPN1, CYTH3, ATXN2L, YWHAG, RP11-262H14.5, NCOR2, PRSS29P, PAX7, LRWD1, RP11-1223D19.6, ZMIZ2, SCAF1, FAM90A1, MAPK13, CAMSAP1, COPG1, B4GALT1, JADE2, ARHGDIA, VOPP1, MTA1, RUSC2, ADAM21, PRRC2A, CTC-518B2.8
